Organism: Homo sapiens
Source: DisGeNET, all sources
Class: Disease or Syndrome

Score below 0.1, mostly text-mined (6):
DBN1, HLA-G, TLR2, TLR3, TLR4, TLR9

Disease: Glaucomatocyclitic crisis
UMLS: C0152138
